D-xylose transmembrane transport
Escherichia coli K-12, Gene Ontology annotations

The process in which D-xylose is transported across a lipid bilayer, from one side of a membrane to the other. D-xylose (the naturally occurring enantiomer is always D-) is a constituent of plant polysaccharides.

Identifier: GO:0015753
Parent terms: is a pentose transmembrane transport
Aspect: biological process
Evidence codes: EXP inferred from experiment; IDA direct assay; IEA electronic annotation; IMP mutant phenotype; NAS non-traceable author statement

Genes annotated directly (4):
- xylE (D-xylose:H(+) symporter): acts upstream of or within, IDA PMID:23075985; EXP PMID:2820984; IDA PMID:6995439
- xylF (xylose ABC transporter periplasmic binding protein): acts upstream of or within, IMP PMID:8581399 | involved in, NAS PMID:26527647; IEA
- xylG (xylose ABC transporter ATP binding subunit): acts upstream of or within, IMP PMID:8581399 | involved in, NAS PMID:26527647; IEA
- xylH (xylose ABC transporter membrane subunit): involved in, NAS PMID:26527647

Complexes and other annotated entities (1):
- Xylose ABC transporter complex: involved in, NAS PMID:26527647
